Acute myeloblastic leukemia type 7
Homo sapiens, Enrichr library Rare Diseases GeneRIF Gene Lists

Set type: genes associated with a disease
Resource: https://www.ncbi.nlm.nih.gov/gene/about-generif

Genes (144):
- ABCG2 (ATP binding cassette subfamily G member 2 (JR blood group))
- ABL1 (ABL proto-oncogene 1, non-receptor tyrosine kinase)
- AKT1 (AKT serine/threonine kinase 1)
- ASXL1 (ASXL transcriptional regulator 1)
- ASXL2 (ASXL transcriptional regulator 2)
- ATM (ATM serine/threonine kinase)
- BAALC (BAALC binder of MAP3K1 and KLF4)
- BCL2L1 (BCL2 like 1)
- BCR (BCR activator of RhoGEF and GTPase)
- BID (BH3 interacting domain death agonist)
- BIRC5 (baculoviral IAP repeat containing 5)
- BLM (BLM RecQ like helicase)
- BLNK (B cell linker)
- BMI1 (BMI1 proto-oncogene, polycomb ring finger)
- BRAF (B-Raf proto-oncogene, serine/threonine kinase)
- BRD4 (bromodomain containing 4)
- CALR (calreticulin)
- CBFB (core-binding factor subunit beta)
- CBL (Cbl proto-oncogene)
- CD34 (CD34 molecule)
- CD96 (CD96 molecule)
- CD99 (CD99 molecule (Xg blood group))
- CDC25A (cell division cycle 25A)
- CDKN2B (cyclin dependent kinase inhibitor 2B)
- CDX2 (caudal type homeobox 2)
- CEBPA (CCAAT enhancer binding protein alpha)
- CLEC12A (C-type lectin domain family 12 member A)
- CSF3R (colony stimulating factor 3 receptor)
- CTNNB1 (catenin beta 1)
- CYP1A1 (cytochrome P450 family 1 subfamily A member 1)
- CYP2B6 (cytochrome P450 family 2 subfamily B member 6)
- CYP2D6 (cytochrome P450 family 2 subfamily D member 6 (gene/pseudogene))
- DNMT3A (DNA methyltransferase 3 alpha)
- DOT1L (DOT1 like histone lysine methyltransferase)
- DYNLT1 (dynein light chain Tctex-type 1)
- E4F1 (E4F transcription factor 1)
- ELOB (elongin B)
- ELOC (elongin C)
- ERG (ETS transcription factor ERG)
- ETV6 (ETS variant transcription factor 6)
- EZH2 (enhancer of zeste 2 polycomb repressive complex 2 subunit)
- FCER1A (Fc epsilon receptor Ia)
- FGFR1 (fibroblast growth factor receptor 1)
- FGFR2 (fibroblast growth factor receptor 2)
- FLT3 (fms related receptor tyrosine kinase 3)
- FLT3LG (fms related receptor tyrosine kinase 3 ligand)
- FYN (FYN proto-oncogene, Src family tyrosine kinase)
- GATA2 (GATA binding protein 2)
- GSTM1 (glutathione S-transferase mu 1)
- GSTO2 (glutathione S-transferase omega 2)
- GSTP1 (glutathione S-transferase pi 1)
- GSTT1 (glutathione S-transferase theta 1)
- HAVCR2 (hepatitis A virus cellular receptor 2)
- HIF1A (hypoxia inducible factor 1 subunit alpha)
- HLA-A (major histocompatibility complex, class I, A)
- HLA-B (major histocompatibility complex, class I, B)
- HLA-C (major histocompatibility complex, class I, C)
- HLA-DRB1 (major histocompatibility complex, class II, DR beta 1)
- HLA-G (major histocompatibility complex, class I, G)
- HOXA1 (homeobox A1)
- HOXA11 (homeobox A11)
- HOXA13 (homeobox A13)
- HOXA9 (homeobox A9)
- HRAS (HRas proto-oncogene, GTPase)
- IDH1 (isocitrate dehydrogenase (NADP(+)) 1)
- IDH2 (isocitrate dehydrogenase (NADP(+)) 2)
- IGFBP7 (insulin like growth factor binding protein 7)
- IL2RA (interleukin 2 receptor subunit alpha)
- IL3RA (interleukin 3 receptor subunit alpha)
- INPP4B (inositol polyphosphate-4-phosphatase type II B)
- ITPR2 (inositol 1,4,5-trisphosphate receptor type 2)
- JAK2 (Janus kinase 2)
- KAT6A (lysine acetyltransferase 6A)
- KIR2DL4 (killer cell immunoglobulin like receptor, two Ig domains and long cytoplasmic tail 4)
- KIT (KIT proto-oncogene, receptor tyrosine kinase)
- KMT2A (lysine methyltransferase 2A)
- KRAS (KRas proto-oncogene, GTPase)
- LTB4R (leukotriene B4 receptor)
- MAPK7 (mitogen-activated protein kinase 7)
- MET (MET proto-oncogene, receptor tyrosine kinase)
- MIR10B (microRNA 10b)
- MIR17 (microRNA 17)
- MIR29C (microRNA 29c)
- MNX1 (motor neuron and pancreas homeobox 1)
- MPL (MPL proto-oncogene, thrombopoietin receptor)
- MPO (myeloperoxidase)
- MTHFR (methylenetetrahydrofolate reductase)
- MYC (MYC proto-oncogene, bHLH transcription factor)
- MYH11 (myosin heavy chain 11)
- NCOA3 (nuclear receptor coactivator 3)
- NCOR2 (nuclear receptor corepressor 2)
- NF1 (neurofibromin 1)
- NFATC1 (nuclear factor of activated T cells 1)
- NOTCH1 (notch receptor 1)
- NPM1 (nucleophosmin 1)
- NRAS (NRAS proto-oncogene, GTPase)
- NUP98 (nucleoporin 98 and 96 precursor)
- PADI4 (peptidyl arginine deiminase 4)
- PIK3CA (phosphatidylinositol-4,5-bisphosphate 3-kinase catalytic subunit alpha)
- PRAME (PRAME nuclear receptor transcriptional regulator)
- PTEN (phosphatase and tensin homolog)
- PTGER2 (prostaglandin E receptor 2)
- PTPN11 (protein tyrosine phosphatase non-receptor type 11)
- PTPN6 (protein tyrosine phosphatase non-receptor type 6)
- PTPRD (protein tyrosine phosphatase receptor type D)
- RAD51 (RAD51 recombinase)
- RARA (retinoic acid receptor alpha)
- RDH11 (retinol dehydrogenase 11)
- RMI1 (RecQ mediated genome instability 1)
- RPL11 (ribosomal protein L11)
- RUNX1 (RUNX family transcription factor 1)
- RUNX1T1 (RUNX1 partner transcriptional co-repressor 1)
- RXRA (retinoid X receptor alpha)
- SEPTIN6 (septin 6)
- SETBP1 (SET binding protein 1)
- SH3BP2 (SH3 domain binding protein 2)
- SIRT1 (sirtuin 1)
- SKI (SKI proto-oncogene)
- SLA (Src like adaptor)
- SLC29A1 (solute carrier family 29 member 1 (Augustine blood group))
- SMC3 (structural maintenance of chromosomes 3)
- SMPD1 (sphingomyelin phosphodiesterase 1)
- SPRED1 (sprouty related EVH1 domain containing 1)
- SRSF2 (serine and arginine rich splicing factor 2)
- STAG1 (STAG1 cohesin complex component)
- STAG2 (STAG2 cohesin complex component)
- STAT3 (signal transducer and activator of transcription 3)
- STAT5A (signal transducer and activator of transcription 5A)
- STAT5B (signal transducer and activator of transcription 5B)
- TERT (telomerase reverse transcriptase)
- TET2 (tet methylcytosine dioxygenase 2)
- TGFB2 (transforming growth factor beta 2)
- TLR7 (toll like receptor 7)
- TLR8 (toll like receptor 8)
- TLR9 (toll like receptor 9)
- TOP2A (DNA topoisomerase II alpha)
- TOP3A (DNA topoisomerase III alpha)
- TP53 (tumor protein p53)
- U2AF1 (U2 small nuclear RNA auxiliary factor 1)
- UNCX (UNC homeobox)
- WT1 (WT1 transcription factor)
- XRCC3 (X-ray repair cross complementing 3)
- ZMYM2 (zinc finger MYM-type containing 2)
- ZRSR2 (zinc finger CCCH-type, RNA binding motif and serine/arginine rich 2)
